cow milk allergy
Rattus norvegicus, Rat Genome Database disease ontology annotations

A milk allergy triggered by Bos taurus milk.

Identifier: DOID:0060521
Synonyms: Bos taurus milk allergy
Parent terms: is a milk allergy
Evidence codes: ISO sequence orthology

Genes annotated directly (4):
- Ezh1 (enhancer of zeste 1 polycomb repressive complex 2 subunit): ISO from ClinVar PMID:25741868
- Psmc5 (proteasome 26S subunit, ATPase 5): ISO from ClinVar PMID:25741868
- Stxbp1 (syntaxin binding protein 1): ISO from ClinVar PMID:18414213
- Vps13b (vacuolar protein sorting 13 homolog B): ISO from ClinVar PMID:15141358
